CCL2 (Homo sapiens): relations recorded in MSigDB transcription factor motif sets

CCL2 has its expression controlled by ETS1; ETS2; ETV7; FOXJ2; ONECUT1; RUNX1; STAT3; STAT5A [PMID 18089573]; STAT5B [PMID 18089573].